encephalomyelitis, autoimmune, experimental; multiple sclerosis
Homo sapiens, Harmonizome dataset GAD Gene-Disease Associations

disease cluster belonging to disease group immune (Genetic Association Database)

Set type: disease
Association: gene-disease associations curated from genetic association studies
Measurement: genetic association by data aggregation from genome-wide association and other genetic association studies

Genes (8):
ABCB1, ABCG2, HLA-DRB1, HLA-DRB5, IFIH1, NOD2, RIGI, TLR1
